Disease: Microalbuminuric diabetic nephropathy
Species: Homo sapiens
Database: DisGeNET, all sources
UMLS: C0403518
Class: Disease or Syndrome

Score below 0.1, mostly text-mined (9):
ALB CAPG CD46 REN SPP1 ADIPOQ AKAP7 AMOT MIR145
